# deaminase activity

Organism: Xenopus tropicalis
Source: Gene Ontology annotations
Aspect: molecular function
Evidence codes: IBA biological aspect of ancestor; IEA electronic annotation

Catalysis of the removal of an amino group from a substrate, producing a substituted or nonsubstituted ammonia (NH4+/NH2R).

Genes annotated directly (1):
- rida (reactive intermediate imine deaminase A homolog): enables, IBA

Genes annotated directly: enables, IEA (7):
ada, ada.2, ada2, ampd1, ampd2, ampd3, mapda

Further genes annotated to more specific terms (20):
adad1 adad2 adar adarb1 adarb2 adat1 adat2 aicda apobec2 cda cdadc1 dctd gda gnpda1 gnpda2 LOC100498023 LOC101734304 LOC116408872 sco2 zbp1

Identifier: GO:0019239
Parent terms: is a hydrolase activity, acting on carbon-nitrogen (but not peptide) bonds
Child terms with annotated genes: double-stranded RNA adenosine deaminase activity (7); adenosine deaminase activity (14); cytidine deaminase activity (5); dCMP deaminase activity (2); glucosamine-6-phosphate deaminase activity (2); guanine deaminase activity (1); 2'-deoxyadenosine deaminase activity (1); adenosine-phosphate deaminase activity (3); 2-iminobutanoate/2-iminopropanoate deaminase activity (1)
